# regulation of centrosome cycle (GO:0046605)

Organism: Caenorhabditis elegans
Source: WormEnrichr library GO Biological Process AutoRIF
Set type: genes linked to the term through PubMed papers that mention both

Genes (31):
air-1, air-2, ccep-290, ccr-4, cdk-1, cdk-2, cki-2, cyb-3, dyn-1, gsp-1, gsp-2, hal-3, let-711, let-99, lin-23, mdh-1, par-3, plk-1, rsa-2, sds-22, spd-2, spd-5, sun-1, szy-2, szy-20,
tac-1, ubxn-2, unc-75, zyg-1, zyg-12, zyg-9
